# PMC7471622-mmc5.xlsx-down With Age Adolescent adult-Table S5 Related To Figure 1D Lists Of Gene Sets That Were Found Up And Down Regulated During Beta Cell Maturation

Organism: Homo sapiens
Source: Enrichr library Rummagene signatures
Set type: gene sets mined from supplementary tables of open-access papers
Resource: https://rummagene.com/

Labelled up (22):
- YWHAE (tyrosine 3-monooxygenase/tryptophan 5-monooxygenase activation protein epsilon)
- CCNJ (cyclin J)
- EXT1 (exostosin glycosyltransferase 1)
- EIF5AL1 (eukaryotic translation initiation factor 5A like 1)
- IL17RA (interleukin 17 receptor A)
- COX15 (cytochrome c oxidase assembly factor COX15)
- PLOD1 (procollagen-lysine,2-oxoglutarate 5-dioxygenase 1)
- EIF5A (eukaryotic translation initiation factor 5A)
- NCS1 (neuronal calcium sensor 1)
- EFCAB5 (EF-hand calcium binding domain 5)
- ITGA2 (integrin subunit alpha 2)
- DNPH1 (2'-deoxynucleoside 5'-phosphate N-hydrolase 1)
- ST6GAL1 (ST6 beta-galactoside alpha-2,6-sialyltransferase 1)
- CYBC1 (cytochrome b-245 chaperone 1)
- PES1 (pescadillo ribosomal biogenesis factor 1)
- SLC35B4 (solute carrier family 35 member B4)
- SLC5A6 (solute carrier family 5 member 6)
- BBLN (bublin coiled coil protein)
- GFOD2 (Gfo/Idh/MocA-like oxidoreductase domain containing 2)
- ATP2A2 (ATPase sarcoplasmic/endoplasmic reticulum Ca2+ transporting 2)
- ECSIT (ECSIT signaling integrator)
- MBOAT4 (membrane bound ghrelin O-acyltransferase MBOAT4)

Study: PMC7471622
